dentin dysplasia
Homo sapiens, Harmonizome dataset DISEASES Text-mining Gene-Disease Association Evidence Scores

A teeth hard tissue disease characterized by presence of normal enamel but atypical dentin with abnormal pulpal morphology. (Human Disease Ontology, DOID_701)

Set type: disease
Association: gene-disease associations from automated text-mining of biomedical literature
Measurement: association by text-mining

Genes (42):
DSPP, SMOC2, MEPE, MEP1B, PAX9, IBSP, AMBN, ENAM, MMP20, MEP1A, MSX1, KLK4, TRPV3, MMP25, MSX2, AXIN2, DLX3, MMP16, CLCN7, SPP1, BMP1, ATG4C, PRDM16, CACNA1C, TGFA,
COL1A1, WNT10A, HRAS, KCNJ2, CLCN5, KCNJ1, COL1A2, AMELX, PITX2, NFIC, BGN, IRF6, DCN, BMP2, MMP8, GJA1, FGFR1
